GO term: glycoprotein 6-alpha-L-fucosyltransferase activity
Species: Homo sapiens
Database: Gene Ontology annotations
Description: Catalysis of the reaction: N(4)-{N-acetyl-beta-D-glucosaminyl-(1->2)-alpha-D-mannosyl-(1->3)-[N-acetyl-beta-D-glucosaminyl-(1->2)-alpha-D-mannosyl-(1->6)]-beta-D-mannosyl-(1->4)-N-acetyl-beta-D-glucosaminyl-(1->4)-N-acetyl-beta-D-glucosaminyl}-L-asparagine + GDP-L-fucose = N(4)-{N-acetyl-beta-D-glucosaminyl-(1->2)-alpha-D-mannosyl-(1->3)-[N-acetyl-beta-D-glucosaminyl-(1->2)-alpha-D-mannosyl-(1->6)]-beta-D-mannosyl-(1->4)-N-acetyl-beta-D-glucosaminyl-(1->4)-[alpha-L-fucosyl-(1->6)]-N-acetyl-beta-D-glucosaminyl}asparagine + GDP + H+.
Identifier: GO:0008424
Parent terms: is a alpha-(1->6)-fucosyltransferase activity; is a catalytic activity, acting on a glycoprotein
Aspect: molecular function
Evidence codes: EXP inferred from experiment; IDA direct assay; IEA electronic annotation; TAS traceable author statement

Genes annotated directly (1):
- FUT8 (fucosyltransferase 8): enables, TAS PMID:11698403; IDA PMID:17172260; EXP PMID:36280670; TAS PMID:9133635; 2 more
